Organism: Homo sapiens
Source: MSigDB 2026.2.Hs, WikiPathways

Members (23):
- ABCC2 (ATP binding cassette subfamily C member 2)
- ABCC3 (ATP binding cassette subfamily C member 3)
- ABCC4 (ATP binding cassette subfamily C member 4 (PEL blood group))
- ABCC6 (ATP binding cassette subfamily C member 6)
- ABCG2 (ATP binding cassette subfamily G member 2 (JR blood group))
- CES1 (carboxylesterase 1)
- EPHX1 (epoxide hydrolase 1)
- FOS (Fos proto-oncogene, AP-1 transcription factor subunit)
- GCLC (glutamate-cysteine ligase catalytic subunit)
- GCLM (glutamate-cysteine ligase modifier subunit)
- GSTP1 (glutathione S-transferase pi 1)
- HMOX1 (heme oxygenase 1)
- JUN (Jun proto-oncogene, AP-1 transcription factor subunit)
- KEAP1 (kelch like ECH associated protein 1)
- MAPK11 (mitogen-activated protein kinase 11)
- MAPK12 (mitogen-activated protein kinase 12)
- MAPK13 (mitogen-activated protein kinase 13)
- MAPK14 (mitogen-activated protein kinase 14)
- MAPK8 (mitogen-activated protein kinase 8)
- NFE2L2 (NFE2 like bZIP transcription factor 2)
- NQO1 (NAD(P)H quinone dehydrogenase 1)
- NQO2 (N-ribosyldihydronicotinamide:quinone dehydrogenase 2)
- SRXN1 (sulfiredoxin 1)

Set: WP_PHOTODYNAMIC_THERAPY_INDUCED_NFE2L2_NRF2_SURVIVAL_SIGNALING
Photodynamic therapy induced NFE2L2 NRF2 survival signaling
Exact source: WP3612
